Gene list: Matthew-Wood syndrome ORPHA:2470
Species: Homo sapiens
Database: Enrichr library Orphanet Augmented 2021
Set type: genes associated with a disease
Resource: http://www.orphadata.org/

Genes (102):
- EDNRA (endothelin receptor type A)
- CCDC33 (coiled-coil domain containing 33)
- PTPN21 (protein tyrosine phosphatase non-receptor type 21)
- TJP1 (tight junction protein 1)
- GPX8 (glutathione peroxidase 8 (putative))
- RARB (retinoic acid receptor beta)
- GULP1 (GULP PTB domain containing engulfment adaptor 1)
- TACC2 (transforming acidic coiled-coil containing protein 2)
- LIMCH1 (LIM and calponin homology domains 1)
- RAI14 (retinoic acid induced 14)
- CRISPLD1 (cysteine rich secretory protein LCCL domain containing 1)
- WWTR1 (WW domain containing transcription regulator 1)
- PARVA (parvin alpha)
- FERMT2 (FERM domain containing kindlin 2)
- EML1 (EMAP like 1)
- MID1 (midline 1)
- MEIS2 (Meis homeobox 2)
- PCDH7 (protocadherin 7)
- SLIT2 (slit guidance ligand 2)
- TMEM98 (transmembrane protein 98)
- FIGN (fidgetin, microtubule severing factor)
- MAP1B (microtubule associated protein 1B)
- CC2D2A (coiled-coil and C2 domain containing 2A)
- TUSC3 (tumor suppressor candidate 3)
- STRA6 (signaling receptor and transporter of retinol STRA6)
- TGFB2 (transforming growth factor beta 2)
- COL4A1 (collagen type IV alpha 1 chain)
- ADGRL2 (adhesion G protein-coupled receptor L2)
- CSRP2 (cysteine and glycine rich protein 2)
- PTPRG (protein tyrosine phosphatase receptor type G)
- FSTL1 (follistatin like 1)
- NCKAP1 (NCK associated protein 1)
- COL4A5 (collagen type IV alpha 5 chain)
- MYH10 (myosin heavy chain 10)
- SMARCA1 (SNF2 related chromatin remodeling ATPase 1)
- CHST3 (carbohydrate sulfotransferase 3)
- CACNA2D1 (calcium voltage-gated channel auxiliary subunit alpha2delta 1)
- EGFR (epidermal growth factor receptor)
- NAV2 (neuron navigator 2)
- MAGI1 (membrane associated guanylate kinase, WW and PDZ domain containing 1)
- TENM3 (teneurin transmembrane protein 3)
- MARK1 (microtubule affinity regulating kinase 1)
- TANC1 (tetratricopeptide repeat, ankyrin repeat and coiled-coil containing 1)
- SCARA3 (scavenger receptor class A member 3)
- TSPAN6 (tetraspanin 6)
- BOC (BOC cell adhesion associated, oncogene regulated)
- ANTXR1 (ANTXR cell adhesion molecule 1)
- TRIM2 (tripartite motif containing 2)
- FLRT3 (fibronectin leucine rich transmembrane protein 3)
- LRP6 (LDL receptor related protein 6)
- AADAT (aminoadipate aminotransferase)
- FAT1 (FAT atypical cadherin 1)
- PRKAA2 (protein kinase AMP-activated catalytic subunit alpha 2)
- LRIG3 (leucine rich repeats and immunoglobulin like domains 3)
- GLI2 (GLI family zinc finger 2)
- DCBLD2 (discoidin, CUB and LCCL domain containing 2)
- PBX1 (PBX homeobox 1)
- LRRC49 (leucine rich repeat containing 49)
- GPR161 (G protein-coupled receptor 161)
- CAP2 (cyclase associated actin cytoskeleton regulatory protein 2)
- DZIP1 (DAZ interacting zinc finger protein 1)
- LIFR (LIF receptor subunit alpha)
- KIRREL1 (kirre like nephrin family adhesion molecule 1)
- COL4A6 (collagen type IV alpha 6 chain)
- YAP1 (Yes1 associated transcriptional regulator)
- PAPPA (pappalysin 1)
- TEAD1 (TEA domain transcription factor 1)
- GJA1 (gap junction protein alpha 1)
- AMOTL2 (angiomotin like 2)
- LAMB1 (laminin subunit beta 1)
- RND3 (Rho family GTPase 3)
- DENND2B (DENN domain containing 2B)
- FHOD3 (formin homology 2 domain containing 3)
- CCDC40 (coiled-coil domain 40 molecular ruler complex subunit)
- ROBO1 (roundabout guidance receptor 1)
- COL4A2 (collagen type IV alpha 2 chain)
- IGFBP5 (insulin like growth factor binding protein 5)
- FBXL7 (F-box and leucine rich repeat protein 7)
- IFT81 (intraflagellar transport 81)
- LARP6 (La ribonucleoprotein 6, translational regulator)
- COL5A2 (collagen type V alpha 2 chain)
- PRTG (protogenin)
- RBFOX2 (RNA binding fox-1 homolog 2)
- PDE10A (phosphodiesterase 10A)
- OBSL1 (obscurin like cytoskeletal adaptor 1)
- PTPRU (protein tyrosine phosphatase receptor type U)
- ENAH (ENAH actin regulator)
- SLC16A2 (solute carrier family 16 member 2)
- FRAS1 (Fraser extracellular matrix complex subunit 1)
- MPDZ (multiple PDZ domain crumbs cell polarity complex component)
- LCA5 (lebercilin LCA5)
- ZNF462 (zinc finger protein 462)
- KIAA1549 (KIAA1549)
- SERTAD4 (SERTA domain containing 4)
- PFN2 (profilin 2)
- ADAMTS9 (ADAM metallopeptidase with thrombospondin type 1 motif 9)
- FBLN1 (fibulin 1)
- SHROOM3 (shroom family member 3)
- EFNB3 (ephrin B3)
- FARP1 (FERM, ARH/RhoGEF and pleckstrin domain protein 1)
- PLS3 (plastin 3)
- FKBP10 (FKBP prolyl isomerase 10)
